# negative regulation of protein autophosphorylation (GO:0031953)

Organism: Homo sapiens
Source: miEAA, GO Annotations indirect mature

microRNAs (171):
hsa-let-7b-5p, hsa-miR-1207-3p, hsa-miR-1207-5p, hsa-miR-1228-5p, hsa-miR-124-3p, hsa-miR-125b-2-3p, hsa-miR-1273h-5p, hsa-miR-136-5p, hsa-miR-140-3p, hsa-miR-144-3p, hsa-miR-148a-3p, hsa-miR-149-3p, hsa-miR-16-5p, hsa-miR-1827, hsa-miR-18a-5p, hsa-miR-1909-3p, hsa-miR-190a-3p, hsa-miR-1910-3p, hsa-miR-193b-3p, hsa-miR-200b-3p, hsa-miR-200c-3p, hsa-miR-214-5p, hsa-miR-221-5p, hsa-miR-2355-5p, hsa-miR-2467-3p,
hsa-miR-25-5p, hsa-miR-26b-5p, hsa-miR-3064-3p, hsa-miR-30b-3p, hsa-miR-30c-1-3p, hsa-miR-30c-2-3p, hsa-miR-3122, hsa-miR-3133, hsa-miR-3135a, hsa-miR-3152-5p, hsa-miR-3156-5p, hsa-miR-3165, hsa-miR-3180, hsa-miR-3180-3p, hsa-miR-3196, hsa-miR-32-5p, hsa-miR-331-5p, hsa-miR-342-5p, hsa-miR-3612, hsa-miR-363-5p, hsa-miR-3658, hsa-miR-3679-3p, hsa-miR-3689a-3p, hsa-miR-3689b-3p, hsa-miR-3689c,
hsa-miR-377-5p, hsa-miR-378a-3p, hsa-miR-379-3p, hsa-miR-380-3p, hsa-miR-383-3p, hsa-miR-3913-5p, hsa-miR-3914, hsa-miR-3922-5p, hsa-miR-3934-5p, hsa-miR-3938, hsa-miR-3974, hsa-miR-411-3p, hsa-miR-423-5p, hsa-miR-4252, hsa-miR-4257, hsa-miR-4258, hsa-miR-429, hsa-miR-433-5p, hsa-miR-4426, hsa-miR-4427, hsa-miR-4433a-3p, hsa-miR-4457, hsa-miR-4476, hsa-miR-448, hsa-miR-4495,
hsa-miR-450a-1-3p, hsa-miR-4524b-3p, hsa-miR-4530, hsa-miR-455-3p, hsa-miR-4647, hsa-miR-4662b, hsa-miR-4678, hsa-miR-4683, hsa-miR-4695-5p, hsa-miR-4701-5p, hsa-miR-4713-5p, hsa-miR-4715-3p, hsa-miR-4724-5p, hsa-miR-4728-5p, hsa-miR-4731-3p, hsa-miR-4738-3p, hsa-miR-4753-5p, hsa-miR-4763-3p, hsa-miR-4768-3p, hsa-miR-4781-3p, hsa-miR-4781-5p, hsa-miR-4786-5p, hsa-miR-4793-3p, hsa-miR-4793-5p, hsa-miR-4794,
hsa-miR-4801, hsa-miR-486-3p, hsa-miR-5011-5p, hsa-miR-508-5p, hsa-miR-542-3p, hsa-miR-552-3p, hsa-miR-5585-3p, hsa-miR-567, hsa-miR-586, hsa-miR-6077, hsa-miR-6079, hsa-miR-6083, hsa-miR-6086, hsa-miR-629-3p, hsa-miR-634, hsa-miR-646, hsa-miR-6499-3p, hsa-miR-650, hsa-miR-6501-3p, hsa-miR-6502-3p, hsa-miR-6511a-5p, hsa-miR-6512-3p, hsa-miR-6513-5p, hsa-miR-6514-3p, hsa-miR-6516-5p,
hsa-miR-658, hsa-miR-664a-5p, hsa-miR-665, hsa-miR-6716-3p, hsa-miR-6720-5p, hsa-miR-6721-5p, hsa-miR-6722-3p, hsa-miR-6745, hsa-miR-675-3p, hsa-miR-6778-3p, hsa-miR-6779-5p, hsa-miR-6780a-5p, hsa-miR-6782-3p, hsa-miR-6785-5p, hsa-miR-6788-5p, hsa-miR-6791-3p, hsa-miR-6799-5p, hsa-miR-6800-5p, hsa-miR-6807-5p, hsa-miR-6811-3p, hsa-miR-6816-5p, hsa-miR-6823-5p, hsa-miR-6828-5p, hsa-miR-6829-3p, hsa-miR-6832-3p,
hsa-miR-6836-3p, hsa-miR-6840-3p, hsa-miR-6840-5p, hsa-miR-6849-3p, hsa-miR-6867-3p, hsa-miR-6876-5p, hsa-miR-6883-5p, hsa-miR-6888-5p, hsa-miR-7-5p, hsa-miR-7106-5p, hsa-miR-7108-3p, hsa-miR-7161-3p, hsa-miR-766-3p, hsa-miR-7703, hsa-miR-7856-5p, hsa-miR-8065, hsa-miR-8073, hsa-miR-887-5p, hsa-miR-92a-3p, hsa-miR-92b-3p, hsa-miR-9500
